# secondary heart field specification

Organism: Bos taurus
Source: Gene Ontology annotations
Aspect: biological process
Evidence codes: IEA electronic annotation; ISS sequence or structural similarity

The process that results in the delineation of a specific region of the lateral mesoderm into the area which will form the majority of the mesodermal component of the right ventricle, arterial pole (outflow tract) and venous pole (inflow tract).

Genes annotated directly (2):
- BMP4 (bone morphogenetic protein 4): involved in, IEA; ISS
- MEF2C (myocyte enhancer factor 2C): involved in, ISS

Genes annotated directly: involved in, IEA (4):
- WNT5A (Wnt family member 5A)
- FOXH1 (forkhead box H1)
- MESP1 (mesoderm posterior bHLH transcription factor 1)
- LRP2 (LDL receptor related protein 2)

Identifier: GO:0003139
Synonyms: second heart field specification; SHF specification
Parent terms: is a heart field specification
